asthma
Xenopus tropicalis, Alliance of Genome Resources disease annotations

A bronchial disease that is characterized by chronic inflammation and narrowing of the airways, which is caused by a combination of environmental and genetic factors. The disease has symptom recurring periods of wheezing (a whistling sound while breathing), has symptom chest tightness, has symptom shortness of breath, has symptom mucus production and has symptom coughing.

Identifier: DOID:2841
Synonyms: AS1; asthmas; bronchial asthma
Parent terms: is a respiratory allergy; is a bronchial disease; is a obstructive lung disease
Child terms with annotated genes: chronic asthma (99); acute asthma (9)
Evidence codes: IEA electronic annotation

Associated genes (333):
- abo: implicated via orthology, IEA based on ABO (Hsa)
- abo.2: implicated via orthology, IEA based on ABO (Hsa)
- abo.4: implicated via orthology, IEA based on ABO (Hsa)
- ace: implicated via orthology, IEA based on ACE (Hsa)
- acsl3: implicated via orthology, IEA based on ACSL3 (Hsa)
- ada: implicated via orthology, IEA based on ADA (Hsa)
- ada.2: implicated via orthology, IEA based on ADA (Hsa)
- adam13 (ADAM metallopeptidase domain 13): marker via orthology, IEA based on ADAM33 (Hsa) | implicated via orthology, IEA based on ADAM33 (Hsa), Adam33 (Mmu); IEA based on ADAM33 (Hsa)
- adam33: marker via orthology, IEA based on ADAM8 (Hsa)
- adcy9: implicated via orthology, IEA based on ADCY9 (Hsa)
- adh5: implicated via orthology, IEA based on ADH5 (Hsa) | marker via orthology, IEA based on ADH5 (Hsa)
- adora1: implicated via orthology, IEA based on ADORA1 (Hsa)
- adora2a: implicated via orthology, IEA based on ADORA2A (Hsa)
- adra1b: implicated via orthology, IEA based on ADRA1B (Hsa)
- adrb2: implicated via orthology, IEA based on ADRB2 (Hsa)
- agtr1: implicated via orthology, IEA based on Agtr1a (Rno)
- agtr2 (angiotensin II receptor type 2): marker via orthology, IEA based on Agtr2 (Rno)
- alox5: implicated via orthology, IEA based on ALOX5 (Hsa)
- alox5ap: implicated via orthology, IEA based on ALOX5AP (Hsa)
- ambp (alpha-1-microglobulin/bikunin precursor): marker via orthology, IEA based on AMBP (Hsa)
- apcs.2: marker via orthology, IEA based on CRP (Hsa)
- apcs.3: marker via orthology, IEA based on CRP (Hsa)
- arg1: implicated via orthology, IEA based on ARG1 (Hsa)
- arg2: implicated via orthology, IEA based on ARG2 (Hsa)
- bdkrb2: marker via orthology, IEA based on BDKRB2 (Hsa) | implicated via orthology, IEA based on BDKRB2 (Hsa), Bdkrb2 (Rno); IEA based on BDKRB2 (Hsa)
- bdnf (brain-derived neurotrophic factor): implicated via orthology, IEA based on BDNF (Hsa)
- bmpr1b: marker via orthology, IEA based on BMPR1B (Hsa)
- bmpr2: marker via orthology, IEA based on BMPR2 (Hsa)
- c3: marker via orthology, IEA based on C3 (Hsa)
- c3ar1: marker via orthology, IEA based on C3ar1 (Rno) | implicated via orthology, IEA based on C3AR1 (Hsa)
- c5: marker via orthology, IEA based on C5 (Hsa) | implicated via orthology, IEA based on C5 (Hsa), C5 (Rno)
- c5ar1: marker via orthology, IEA based on C5AR1 (Hsa); IEA based on C5ar1 (Rno)
- ca10: implicated via orthology, IEA based on CA10 (Hsa)
- carm1: marker via orthology, IEA based on Carm1 (Rno)
- casp1: marker via orthology, IEA based on CASP1 (Hsa)
- cat: implicated via orthology, IEA based on CAT (Hsa) | marker via orthology, IEA based on CAT (Hsa)
- cat.2: implicated via orthology, IEA based on CAT (Hsa) | marker via orthology, IEA based on CAT (Hsa)
- cat.3: implicated via orthology, IEA based on CAT (Hsa) | marker via orthology, IEA based on CAT (Hsa)
- ccl19: marker via orthology, IEA based on CCL19 (Hsa)
- ccl20: marker via orthology, IEA based on CCL20 (Hsa)
- ccl20.2: marker via orthology, IEA based on CCL20 (Hsa)
- ccl20a: marker via orthology, IEA based on CCL20 (Hsa)
- ccl27: marker via orthology, IEA based on CCL27 (Hsa)
- ccl4: marker via orthology, IEA based on CCL4 (Hsa)
- ccl5: implicated via orthology, IEA based on CCL5 (Hsa) | marker via orthology, IEA based on CCL5 (Hsa), Ccl5 (Rno)
- ccr2 (chemokine (C-C motif) receptor 2): implicated via orthology, IEA based on CCR2 (Hsa), CCR3 (Hsa), CCR5 (Hsa), Ccr3 (Rno); IEA based on CCR2 (Hsa) | marker via orthology, IEA based on CCR3 (Hsa), CCR5 (Hsa)
- ccr8: marker via orthology, IEA based on Ccr8 (Rno)
- cd14: marker via orthology, IEA based on CD14 (Hsa) | implicated via orthology, IEA based on CD14 (Hsa)
- cd40: marker via orthology, IEA based on CD40 (Hsa), Cd40 (Rno)
- cd86: implicated via orthology, IEA based on CD86 (Hsa) | marker via orthology, IEA based on CD86 (Hsa), Cd86 (Rno)
- cdh1: implicated via orthology, IEA based on CDH1 (Hsa)
- cdh3: implicated via orthology, IEA based on CDH1 (Hsa)
- cdhr3: implicated via orthology, IEA based on CDHR3 (Hsa)
- cftr: implicated via orthology, IEA based on CFTR (Hsa)
- chat: marker via orthology, IEA based on Chat (Rno)
- chm: implicated via orthology, IEA based on CHML (Hsa)
- chrm1: implicated via orthology, IEA based on CHRM1 (Hsa)
- chrm2: implicated via orthology, IEA based on CHRM2 (Hsa)
- chrm3: marker via orthology, IEA based on CHRM3 (Hsa)
- chrna2: implicated via orthology, IEA based on CHRNA2 (Hsa)
- clca1: implicated via orthology, IEA based on CLCA1 (Hsa)
- clca1.2: implicated via orthology, IEA based on CLCA1 (Hsa)
- clca1.3: implicated via orthology, IEA based on CLCA1 (Hsa)
- clca2: implicated via orthology, IEA based on CLCA1 (Hsa)
- clca4: implicated via orthology, IEA based on CLCA1 (Hsa)
- clec16a: marker via orthology, IEA based on CLEC16A (Hsa)
- clec4ml: marker via orthology, IEA based on CD209 (Hsa)
- cmtr1 (cap methyltransferase 1): marker via orthology, IEA based on CMTR1 (Hsa)
- col6a6: implicated via orthology, IEA based on COL6A5 (Hsa)
- crhr1.2: implicated via orthology, IEA based on CRHR1 (Hsa)
- crlf2 (cytokine receptor like factor 2): marker via orthology, IEA based on CRLF2 (Hsa), Crlf2 (Rno)
- crp.1: marker via orthology, IEA based on CRP (Hsa)
- crp.2: marker via orthology, IEA based on CRP (Hsa)
- csf2rb: implicated via orthology, IEA based on Csf2rb (Rno)
- csf3: implicated via orthology, IEA based on CSF3 (Hsa)
- ctla4 (cytotoxic T-lymphocyte associated protein 4): implicated via orthology, IEA based on CTLA4 (Hsa) | marker via orthology, IEA based on CTLA4 (Hsa)
- ctnna3: implicated via orthology, IEA based on CTNNA3 (Hsa)
- ctsg: implicated via orthology, IEA based on CMA1 (Hsa) | marker via orthology, IEA based on CMA1 (Hsa)
- ctss: implicated via orthology, IEA based on CTSS (Hsa) | marker via orthology, IEA based on CTSS (Hsa)
- cttn: implicated via orthology, IEA based on CTTN (Hsa)
- cxcl10: marker via orthology, IEA based on CXCL10 (Hsa)
- cxcl9 (C-X-C motif chemokine ligand 9): marker via orthology, IEA based on CXCL10 (Hsa)
- cxcr3.2: implicated via orthology, IEA based on CXCR3 (Hsa) | marker via orthology, IEA based on CXCR3 (Hsa)
- cyba: implicated via orthology, IEA based on CYBA (Hsa)
- cyp24a1: marker via orthology, IEA based on CYP24A1 (Hsa)
- cyp27b1: implicated via orthology, IEA based on CYP27B1 (Hsa) | marker via orthology, IEA based on CYP27B1 (Hsa)
- cyp2r1: implicated via orthology, IEA based on CYP2R1 (Hsa) | marker via orthology, IEA based on CYP2R1 (Hsa)
- cysltr1 (cysteinyl leukotriene receptor 1): implicated via orthology, IEA based on CYSLTR1 (Hsa) | marker via orthology, IEA based on CYSLTR1 (Hsa)
- dcn: marker via orthology, IEA based on Dcn (Rno)
- dennd1b: implicated via orthology, IEA based on DENND1B (Hsa)
- dpp10: marker via orthology, IEA based on Dpp10 (Rno) | implicated via orthology, IEA based on DPP10 (Hsa)
- edn1: implicated via orthology, IEA based on EDN1 (Hsa)
- ednrb: implicated via orthology, IEA based on EDNRB (Hsa) | marker via orthology, IEA based on Ednrb (Rno)
- egfr: marker via orthology, IEA based on EGFR (Hsa); IEA based on Egfr (Rno)
- egr1: implicated via orthology, IEA based on EGR1 (Hsa)
- ehf: implicated via orthology, IEA based on EHF (Hsa)
- elp1: implicated via orthology, IEA based on ELP1 (Hsa)
- emsy: implicated via orthology, IEA based on EMSY (Hsa)
- ephx1 (epoxide hydrolase 1, microsomal (xenobiotic)): implicated via orthology, IEA based on EPHX1 (Hsa)
- epx: implicated via orthology, IEA based on EPX (Hsa); IEA based on MPO (Hsa) | marker via orthology, IEA based on EPX (Hsa); IEA based on EPX (Hsa), MPO (Hsa)
- esr2: marker via orthology, IEA based on Esr2 (Rno)
- f2: marker via orthology, IEA based on F2 (Hsa)
- f2rl1: implicated via orthology, IEA based on F2RL1 (Hsa)
- f7: implicated via orthology, IEA based on F7 (Rno)
- fas: marker via orthology, IEA based on Fas (Rno)
- fcgr1: marker via orthology, IEA based on FCGR2A (Hsa)
- fcrla: marker via orthology, IEA based on FCGR2A (Hsa)
- fcrlb: marker via orthology, IEA based on FCGR2A (Hsa)
- fga: implicated via orthology, IEA based on Fga (Rno)
- frmd6: implicated via orthology, IEA based on FRMD6 (Hsa)
- fut1: implicated via orthology, IEA based on FUT2 (Hsa)
- fut2: implicated via orthology, IEA based on FUT2 (Hsa)
- fyn: implicated via orthology, IEA based on FYN (Hsa)
- gata3: marker via orthology, IEA based on GATA3 (Hsa); IEA based on GATA3 (Hsa), Gata3 (Rno)
- gc: implicated via orthology, IEA based on GC (Hsa) | marker via orthology, IEA based on GC (Hsa)
- glcci1: marker via orthology, IEA based on GLCCI1 (Hsa) | implicated via orthology, IEA based on GLCCI1 (Hsa)
- gsta4 (glutathione S-transferase alpha 4): implicated via orthology, IEA based on GSTA1 (Hsa)
- gstm1: implicated via orthology, IEA based on GSTM1 (Hsa); IEA based on GSTM1 (Hsa), GSTM3 (Hsa) | marker via orthology, IEA based on GSTM3 (Hsa)
- gsto1: implicated via orthology, IEA based on GSTO2 (Hsa)
- gstt1: implicated via orthology, IEA based on GSTT1 (Hsa)
- havcr1: implicated via orthology, IEA based on TIMD4 (Hsa)
- hdac2: marker via orthology, IEA based on HDAC2 (Hsa)
- hdc (histidine decarboxylase): implicated via orthology, IEA based on HDC (Hsa)
- hivep2: implicated via orthology, IEA based on HIVEP2 (Hsa)
- hmgcr: implicated via orthology, IEA based on HMGCR (Hsa)
- hmox1: marker via orthology, IEA based on HMOX1 (Hsa)
- hnmt: implicated via orthology, IEA based on HNMT (Hsa)
- hpgds: marker via orthology, IEA based on HPGDS (Hsa)
- hrh1: marker via orthology, IEA based on HRH1 (Hsa)
- htr2c: implicated via orthology, IEA based on HTR2C (Hsa)
- htr4: implicated via orthology, IEA based on HTR4 (Hsa)
- ifng (interferon gamma): marker via orthology, IEA based on IFNG (Hsa)
- ifnl3 (interferon lambda 3 gene 1): marker via orthology, IEA based on IFNL1 (Hsa)
- ifnl3.4: marker via orthology, IEA based on IFNL1 (Hsa)
- il10: marker via orthology, IEA based on IL10 (Hsa), Il10 (Rno) | implicated via orthology, IEA based on IL10 (Hsa); IEA based on Il10 (Rno)
- il12b: implicated via orthology, IEA based on IL12B (Hsa)
- il12rb1: marker via orthology, IEA based on IL12RB1 (Hsa)
- il13ra1: implicated via orthology, IEA based on IL13RA1 (Hsa)
- il13ra2: marker via orthology, IEA based on IL13RA2 (Hsa)
- il16: marker via orthology, IEA based on IL16 (Hsa) | implicated via orthology, IEA based on IL16 (Hsa)
- il18: marker via orthology, IEA based on IL18 (Hsa) | implicated via orthology, IEA based on IL18 (Hsa)
- il18r1: implicated via orthology, IEA based on IL18R1 (Hsa)
- il1b: implicated via orthology, IEA based on IL1B (Hsa) | marker via orthology, IEA based on IL1B (Hsa), Il1b (Rno)
- il20: marker via orthology, IEA based on IL19 (Hsa)
- il2rb: implicated via orthology, IEA based on IL2RB (Hsa)
- il4r: implicated via orthology, IEA based on IL4R (Hsa); IEA based on IL4R (Hsa), Il4ra (Mmu) | marker via orthology, IEA based on IL4R (Hsa)
- il5ra (interleukin 5 receptor subunit alpha): marker via orthology, IEA based on IL5RA (Hsa)
- il6: marker via orthology, IEA based on IL6 (Hsa), Il6 (Rno)
- il9: implicated via orthology, IEA based on IL9 (Hsa)
- insig2: implicated via orthology, IEA based on INSIG2 (Hsa)
- irak1: implicated via orthology, IEA based on IRAK1 (Hsa)
- irak4: implicated via orthology, IEA based on IRAK4 (Hsa)
- irf1: implicated via orthology, IEA based on IRF1 (Hsa)
- itgb3: implicated via orthology, IEA based on ITGB3 (Hsa)
- itgb6: implicated via orthology, IEA based on Itgb6 (Mmu)
- itpr1: implicated via orthology, IEA based on Itpr1 (Rno)
- kdr: marker via orthology, IEA based on KDR (Hsa)
- kif3a: implicated via orthology, IEA based on KIF3A (Hsa) | marker via orthology, IEA based on KIF3A (Hsa)
- lep: marker via orthology, IEA based on LEP (Hsa)
- lgals3: implicated via orthology, IEA based on LGALS3 (Hsa)
- LOC100329164: marker via orthology, IEA based on IFNL1 (Hsa)
- LOC100485197: implicated via orthology, IEA based on MUC2 (Hsa)
- LOC100485356: implicated via orthology, IEA based on MUC2 (Hsa)
- LOC100485405: implicated via orthology, IEA based on MUC2 (Hsa)
- LOC100485927: implicated via orthology, IEA based on TLR2 (Hsa)
- LOC100487812 (galactoside 2-alpha-L-fucosyltransferase 2): implicated via orthology, IEA based on FUT2 (Hsa)
- LOC100488536: marker via orthology, IEA based on HAVCR1 (Hsa)
- LOC100489487: implicated via orthology, IEA based on Prf1 (Rno)
- LOC100490280: implicated via orthology, IEA based on MUC2 (Hsa)
- LOC100490385: implicated via orthology, IEA based on GSTP1 (Hsa)
- LOC100490971: marker via orthology, IEA based on CCL19 (Hsa)
- LOC100491571: implicated via orthology, IEA based on ABO (Hsa)
- LOC100491742: implicated via orthology, IEA based on ABO (Hsa)
- LOC100491908: implicated via orthology, IEA based on ABO (Hsa)
- LOC100491968: marker via orthology, IEA based on C3 (Hsa)
- LOC100492134: marker via orthology, IEA based on C3 (Hsa)
- LOC100492329: implicated via orthology, IEA based on MUC2 (Hsa)
- LOC100492907: implicated via orthology, IEA based on ABO (Hsa)
- LOC100492966: marker via orthology, IEA based on C3 (Hsa)
- LOC100493140: implicated via orthology, IEA based on Prf1 (Rno)
- LOC100493300: implicated via orthology, IEA based on Prf1 (Rno)
- LOC100494106: implicated via orthology, IEA based on CYP2D6 (Hsa)
- LOC100494132: marker via orthology, IEA based on FCER1A (Hsa), FCGR2A (Hsa); IEA based on FCER1A (Hsa)
- LOC100494460: marker via orthology, IEA based on FCGR2A (Hsa)
- LOC100494615: implicated via orthology, IEA based on SPINK5 (Hsa)
- LOC100494743: marker via orthology, IEA based on ICAM1 (Hsa), Icam1 (Rno)
- LOC100494747: implicated via orthology, IEA based on MUC2 (Hsa)
- LOC100494903: marker via orthology, IEA based on ICAM1 (Hsa), Icam1 (Rno)
- LOC100495359: implicated via orthology, IEA based on CYP2D6 (Hsa)
- LOC100495470: marker via orthology, IEA based on MUC5B (Hsa)
- LOC100495518: implicated via orthology, IEA based on CYP2D6 (Hsa)
- LOC100495962: implicated via orthology, IEA based on TLR8 (Hsa)
- LOC100496055: marker via orthology, IEA based on SFTPD (Hsa), Sftpd (Rno) | implicated via orthology, IEA based on SFTPD (Hsa)
- LOC100496158: implicated via orthology, IEA based on GSTA1 (Hsa)
- LOC100496615: marker via orthology, IEA based on Rnase3 (Rno); IEA based on ANG (Hsa)
- LOC100496716: marker via orthology, IEA based on IL18 (Hsa) | implicated via orthology, IEA based on IL18 (Hsa)
- LOC100497569: implicated via orthology, IEA based on FUT2 (Hsa)
- LOC100497748: implicated via orthology, IEA based on THBD (Hsa)
- LOC100497756: implicated via orthology, IEA based on MUC2 (Hsa)
- LOC100497762: marker via orthology, IEA based on C3 (Hsa)
- LOC100497914: marker via orthology, IEA based on C3 (Hsa)
- LOC100498223: implicated via orthology, IEA based on MUC2 (Hsa)
- LOC100498331: implicated via orthology, IEA based on GSTO2 (Hsa)
- LOC100498375: implicated via orthology, IEA based on MUC2 (Hsa)
- LOC101730710: implicated via orthology, IEA based on GSTP1 (Hsa)
- LOC101731511: implicated via orthology, IEA based on CYP2D6 (Hsa)
- LOC101732468: marker via orthology, IEA based on HAVCR1 (Hsa)
- LOC101732506 (perforin-1): implicated via orthology, IEA based on Prf1 (Rno)
- LOC101733452: implicated via orthology, IEA based on Csf2rb (Rno)
- LOC101734074: marker via orthology, IEA based on IFNL1 (Hsa)
- LOC101734099: marker via orthology, IEA based on C3 (Hsa)
- LOC101734865 (histo-blood group ABO system transferase): implicated via orthology, IEA based on ABO (Hsa)
- LOC101734966: marker via orthology, IEA based on IFNL1 (Hsa)
- LOC105946059: implicated via orthology, IEA based on EPHX1 (Hsa)
- LOC105946710: marker via orthology, IEA based on CCL4 (Hsa)
- LOC105946938: implicated via orthology, IEA based on IL1B (Hsa) | marker via orthology, IEA based on IL1B (Hsa), Il1b (Rno)
- LOC105948365: implicated via orthology, IEA based on IL4R (Hsa); IEA based on IL4R (Hsa), Il4ra (Mmu) | marker via orthology, IEA based on IL4R (Hsa)
- LOC108644500: marker via orthology, IEA based on Icam1 (Rno)
- LOC108646250: marker via orthology, IEA based on C3 (Hsa)
- LOC108647333: marker via orthology, IEA based on MUC5AC (Hsa), Muc5ac (Rno)
- LOC116406760: implicated via orthology, IEA based on ABO (Hsa)
- LOC116406858: marker via orthology, IEA based on FCER1A (Hsa), FCGR2A (Hsa); IEA based on FCER1A (Hsa) | implicated via orthology, IEA based on FCGR3A (Hsa)
- LOC116406860: implicated via orthology, IEA based on FCGR3A (Hsa) | marker via orthology, IEA based on FCER1A (Hsa); IEA based on FCER1A (Hsa), FCGR2A (Hsa)
- LOC116410450: implicated via orthology, IEA based on CYP2D6 (Hsa)
- LOC116411693: marker via orthology, IEA based on TAC1 (Hsa)
- lrrc32: marker via orthology, IEA based on LRRC32 (Hsa)
- lta: implicated via orthology, IEA based on LTA (Hsa)
- lta4h: marker via orthology, IEA based on LTA4H (Hsa), Lta4h (Rno)
- ltb4r: implicated via orthology, IEA based on LTB4R (Hsa)
- ltc4s: implicated via orthology, IEA based on LTC4S (Hsa)
- ltc4s.2 (leukotriene C4 synthase, gene 2): implicated via orthology, IEA based on LTC4S (Hsa)
- mbl2: implicated via orthology, IEA based on MBL2 (Hsa)
- mhc1-uaa: implicated via orthology, IEA based on HLA-G (Hsa); IEA based on HLA-B (Hsa), HLA-G (Hsa)
- mhc1-uca: implicated via orthology, IEA based on HLA-G (Hsa); IEA based on HLA-B (Hsa), HLA-G (Hsa)
- mhc2-daa: implicated via orthology, IEA based on HLA-DQA1 (Hsa); IEA based on HLA-DPA1 (Hsa), HLA-DQA2 (Hsa), HLA-DRA (Hsa)
- mhc2-dab: implicated via orthology, IEA based on HLA-DQB1 (Hsa); IEA based on HLA-DRB1 (Hsa); IEA based on HLA-DPB1 (Hsa), HLA-DQB1 (Hsa), HLA-DRB1 (Hsa); 1 more
- mif: marker via orthology, IEA based on MIF (Hsa) | implicated via orthology, IEA based on MIF (Hsa); IEA based on MIF (Hsa), Mif (Rno)
- mmp9.2: marker via orthology, IEA based on MMP9 (Hsa), Mmp9 (Rno) | implicated via orthology, IEA based on MMP9 (Hsa)
- mpo: implicated via orthology, IEA based on MPO (Hsa); IEA based on EPX (Hsa) | marker via orthology, IEA based on EPX (Hsa); IEA based on EPX (Hsa), MPO (Hsa)
- ms4a1: implicated via orthology, IEA based on MS4A2 (Hsa)
- mthfr: implicated via orthology, IEA based on MTHFR (Hsa)
- muc1 (mucin 1, cell surface associated): marker via orthology, IEA based on MUC1 (Hsa)
- muc2: implicated via orthology, IEA based on MUC2 (Hsa)
- muc5ac: marker via orthology, IEA based on MUC5AC (Hsa), Muc5ac (Rno)
- mylk: implicated via orthology, IEA based on MYLK (Hsa)
- nfe2l2 (NFE2 like bZIP transcription factor 2): marker via orthology, IEA based on NFE2L2 (Hsa)
- ngf: implicated via orthology, IEA based on NGF (Hsa) | marker via orthology, IEA based on NGF (Hsa)
- nod1: implicated via orthology, IEA based on NOD1 (Hsa)
- nos1: implicated via orthology, IEA based on NOS1 (Hsa)
- nos2: implicated via orthology, IEA based on NOS2 (Hsa) | marker via orthology, IEA based on NOS2 (Hsa), Nos2 (Rno)
- nos3: implicated via orthology, IEA based on NOS3 (Hsa)
- nps: implicated via orthology, IEA based on NPS (Hsa)
- npsr1: implicated via orthology, IEA based on NPSR1 (Hsa)
- nqo1: implicated via orthology, IEA based on NQO1 (Hsa)
- nr3c1: implicated via orthology, IEA based on NR3C1 (Hsa); IEA based on NR3C1 (Hsa), Nr3c1 (Rno) | marker via orthology, IEA based on NR3C1 (Hsa)
- ntf3: implicated via orthology, IEA based on NTF3 (Hsa)
- ntrk1: marker via orthology, IEA based on Ntrk1 (Rno)
- ormdl1: implicated via orthology, IEA based on ORM2 (Sce), ORMDL (Dme)
- ormdl2: implicated via orthology, IEA based on ORM2 (Sce), ORMDL (Dme)
- p2ry12: implicated via orthology, IEA based on P2RY12 (Hsa)
- parp1: implicated via orthology, IEA based on PARP1 (Hsa)
- pcdh1: implicated via orthology, IEA based on PCDH1 (Hsa) | marker via orthology, IEA based on PCDH1 (Hsa)
- pde4d: implicated via orthology, IEA based on PDE4D (Hsa)
- pdgfb: implicated via orthology, IEA based on Pdgfb (Rno)
- pid1: implicated via orthology, IEA based on PID1 (Hsa)
- pin1: implicated via orthology, IEA based on Pin1 (Rno)
- pla2g4a: marker via orthology, IEA based on Pla2g4a (Rno)
- pla2g7: implicated via orthology, IEA based on PLA2G7 (Hsa)
- prf1: implicated via orthology, IEA based on Prf1 (Rno)
- prf1.2: implicated via orthology, IEA based on Prf1 (Rno)
- prmt1: marker via orthology, IEA based on Prmt1 (Rno)
- prmt2: marker via orthology, IEA based on Prmt2 (Rno)
- prmt3: marker via orthology, IEA based on Prmt3 (Rno)
- prmt5: marker via orthology, IEA based on Prmt5 (Rno)
- prnp: implicated via orthology, IEA based on PRNP (Hsa)
- proc (protein C, inactivator of coagulation factors Va and VIIIa): implicated via orthology, IEA based on PROC (Hsa)
- ptgdr: implicated via orthology, IEA based on PTGDR (Hsa)
- ptger3: implicated via orthology, IEA based on Ptger3 (Rno)
- ptgs2: implicated via orthology, IEA based on PTGS2 (Hsa) | marker via orthology, IEA based on Ptgs2 (Rno)
- rhoa.2: marker via orthology, IEA based on Rhoa (Rno)
- rhoc: marker via orthology, IEA based on Rhoa (Rno)
- rnase4: marker via orthology, IEA based on Rnase3 (Rno)
- runx3: implicated via orthology, IEA based on Runx3 (Mmu)
- serpina1: marker via orthology, IEA based on Serpina1 (Rno)
- serpine1: marker via orthology, IEA based on Serpine1 (Rno); IEA based on SERPINE1 (Hsa) | implicated via orthology, IEA based on SERPINE1 (Hsa)
- serpine2: implicated via orthology, IEA based on SERPINE2 (Hsa)
- sftpa: marker via orthology, IEA based on SFTPA1 (Hsa), Sftpa1 (Rno)
- sftpa1: marker via orthology, IEA based on Sftpa1 (Rno)
- sftpb: marker via orthology, IEA based on SFTPB (Hsa), Sftpb (Rno)
- sftpc: implicated via orthology, IEA based on SFTPC (Hsa) | marker via orthology, IEA based on SFTPC (Hsa)
- slc18a3: marker via orthology, IEA based on Slc18a3 (Rno)
- slc22a2: marker via orthology, IEA based on Slc22a1 (Rno)
- slc5a7: marker via orthology, IEA based on Slc5a7 (Rno)
- slc6a4: implicated via orthology, IEA based on SLC6A4 (Hsa)
- socs1: implicated via orthology, IEA based on SOCS1 (Hsa)
- sod2: implicated via orthology, IEA based on SOD2 (Hsa)
- stat1: marker via orthology, IEA based on Stat4 (Rno)
- stat6: marker via orthology, IEA based on Stat6 (Rno)
- tab1 (TGF-beta activated kinase 1/MAP3K7 binding protein 1): implicated via orthology, IEA based on TAB1 (Hsa)
- tac1: marker via orthology, IEA based on TAC1 (Hsa)
- tacr1: marker via orthology, IEA based on TACR1 (Hsa), Tacr1 (Rno)
- tap1: implicated via orthology, IEA based on TAP1 (Hsa)
- tbx21: implicated via orthology, IEA based on TBX21 (Hsa), Tbx21 (Mmu), Tbx21 (Rno) | marker via orthology, IEA based on Tbx21 (Rno)
- tbxa2r: implicated via orthology, IEA based on TBXA2R (Hsa)
- tgfb1: implicated via orthology, IEA based on TGFB1 (Hsa) | marker via orthology, IEA based on TGFB1 (Hsa), Tgfb1 (Rno)
- thbd: implicated via orthology, IEA based on THBD (Hsa)
- thsd4: implicated via orthology, IEA based on THSD4 (Hsa)
- timd4: marker via orthology, IEA based on HAVCR1 (Hsa)
- tlr1: implicated via orthology, IEA based on TLR6 (Hsa)
- tlr2: implicated via orthology, IEA based on TLR2 (Hsa)
- tlr3: implicated via orthology, IEA based on TLR3 (Hsa), Tlr3 (Rno) | marker via orthology, IEA based on TLR3 (Hsa)
- tlr6: implicated via orthology, IEA based on TLR1 (Hsa), TLR10 (Hsa), TLR6 (Hsa)
- tlr7: implicated via orthology, IEA based on TLR7 (Hsa)
- tlr8: implicated via orthology, IEA based on TLR8 (Hsa)
- tlr9: marker via orthology, IEA based on TLR9 (Hsa) | implicated via orthology, IEA based on TLR9 (Hsa)
- tnc: implicated via orthology, IEA based on TNC (Hsa)
- tnf: implicated via orthology, IEA based on TNF (Hsa) | marker via orthology, IEA based on TNF (Hsa), Tnf (Rno)
- trpa1 (transient receptor potential cation channel, subfamily A, member 1): marker via orthology, IEA based on Trpa1 (Rno)
- trpm8: marker via orthology, IEA based on Trpm8 (Rno)
- ucn: marker via orthology, IEA based on Ucn (Rno)
- uts2: marker via orthology, IEA based on UTS2 (Hsa), Uts2 (Rno)
- vdr: implicated via orthology, IEA based on VDR (Hsa)
- vegfa: marker via orthology, IEA based on VEGFA (Hsa)
- vegfb: marker via orthology, IEA based on VEGFA (Hsa)
- vip: implicated via orthology, IEA based on Vip (Rno)
- XB22062350: implicated via orthology, IEA based on NAT2 (Hsa)
- XB5763442: implicated via orthology, IEA based on CHIA (Hsa)
- XB5769266: implicated via orthology, IEA based on CYP2D6 (Hsa)
- XB5802829: marker via orthology, IEA based on ANG (Hsa); IEA based on Rnase3 (Rno)
- XB5889249: implicated via orthology, IEA based on TLR1 (Hsa), TLR6 (Hsa)
- XB5952892: implicated via orthology, IEA based on SFTPD (Hsa) | marker via orthology, IEA based on SFTPD (Hsa), Sftpd (Rno)
- XB5960289: marker via orthology, IEA based on FCGR2A (Hsa)
- zpbp2: implicated via orthology, IEA based on ZPBP2 (Hsa)

Further genes annotated to more specific terms (58):
- bcl2 (B-cell CLL/lymphoma 2)
- cacng6 (calcium channel, voltage-dependent, gamma subunit 6)
- cxcl2 (C-X-C motif chemokine ligand 2)
- cxcl8a (C-X-C motif chemokine ligand 8a gene 1)
- cxcl8a.2 (C-X-C motif chemokine ligand 8a gene 2)
- cxcl8b.2 (C-X-C motif chemokine ligand 8b gene 2)
- fancc (FA complementation group C)
- faslg (Fas ligand)
- hlx (H2.0 like homeobox)
- hsp70 (heat shock 70kDa protein)
- hspa1b (heat shock protein family A (Hsp70) member 1B)
- hspa1l (heat shock protein family A (Hsp70) member 1 like)
- ifngr2 (interferon gamma receptor 2 (interferon gamma transducer 1), gene 1)
- ifngr2.2 (interferon gamma receptor 2 (interferon gamma transducer 1), gene 2)
- ikzf3 (IKAROS family zinc finger 3)
- il7r (interleukin 7 receptor)
- LOC100488106 (peptidyl-prolyl cis-trans isomerase)
- LOC100490728 (major histocompatibility complex class I-related gene protein-like)
- LOC101734387 (major histocompatibility complex class I-related gene protein-like)
- LOC116406716 (transporter 2, ATP binding cassette subfamily B member)
- lrrc3c (leucine rich repeat containing 3C)
- mhc1-uba1.2 (major histocompatibility complex, class 1, UB alpha chain, subfamily 1, member 2)
- mhc1-uba13 (major histocompatibility complex, class 1, UB alpha chain, subfamily 13, member 1)
- mhc1-uba13.2 (major histocompatibility complex, class 1, UB alpha chain, subfamily 13, member 2)
- mhc1-uba13.3 (major histocompatibility complex, class 1, UB alpha chain, subfamily 13, member 3)
- mhc1-uba13.4 (major histocompatibility complex, class 1, UB alpha chain, subfamily 13, member 4)
- mhc1-uba13.5 (major histocompatibility complex, class 1, UB alpha chain, subfamily 13, member 5)
- mhc1-uba14 (major histocompatibility complex, class 1, UB alpha chain, subfamily 14)
- mhc1-uba15 (major histocompatibility complex, class 1, UB alpha chain, subfamily 15)
- mhc1-uba16 (major histocompatibility complex, class 1, UB alpha chain, subfamily 16, member 1)
- mhc1-uba16.2 (major histocompatibility complex, class 1, UB alpha chain, subfamily 16 member 2)
- mhc1-uba16.3 (major histocompatibility complex, class 1, UB alpha chain, subfamily 16, member 3)
- mhc1-uba16.4 (major histocompatibility complex, class 1, UB alpha chain, subfamily 16, member 4)
- mhc1-uba2 (major histocompatibility complex, class 1, UB alpha chain, subfamily 2, member 1)
- mhc1-uba4 (major histocompatibility complex, class 1, UB alpha chain, subfamily 4)
- mhc1-uba5 (major histocompatibility complex, class 1, UB alpha chain, subfamily 5)
- mhc1-uba7.2 (major histocompatibility complex, class 1, UB alpha chain, subfamily 7, member 2)
- mhc1-uba7.3 (major histocompatibility complex, class 1, UB alpha chain, subfamily 7, member 3)
- mhc1-uba7.4 (major histocompatibility complex, class 1, UB alpha chain, subfamily 7, member 4)
- mhc1-uba7.5 (major histocompatibility complex, class 1, UB alpha chain, subfamily 7, member 5)
- mhc1-uba7.6 (major histocompatibility complex, class 1, UB alpha chain, subfamily 7, member 6)
- mhc1-uda (major histocompatibility complex, class 1, UD alpha chain)
- mr1l (major histocompatibility complex, class I-related like)
- nfkbia (NFKB inhibitor alpha)
- pgap3 (post-GPI attachment to proteins 3)
- pkdcc.2 (protein kinase domain containing, cytoplasmic)
- ppia (peptidylprolyl isomerase A (cyclophilin A))
- ptger2 (prostaglandin E receptor 2)
- ptger4 (prostaglandin E receptor 4)
- ptgfr (prostaglandin F receptor (FP))
- ptgir (prostaglandin I2 receptor)
- rcbtb1 (regulator of chromosome condensation (RCC1) and BTB (POZ) domain containing protein 1)
- rora (RAR related orphan receptor A)
- sema3d (semaphorin 3D)
- stip1 (stress induced phosphoprotein 1)
- tap2 (transporter 2, ATP-binding cassette, sub-family B (MDR/TAP))
- trpv1 (transient receptor potential cation channel, subfamily V, member 1)
- wdr36 (WD repeat domain 36)
